Organism: Homo sapiens
Source: Harmonizome dataset CTD Gene-Disease Associations (part 3 of 3)
Set type: disease
Association: gene-disease associations by manual literature curation
Measurement: association by literature curation

Genes, continued:
ZNF467, ATPSCKMT, PDCD2L, ELAVL4, AMY2A, SLC18B1, MIR23A, TRIM31, ZNF224, RTTN, CCDC59, GMIP, VPS37C, CPED1, RMND5B, SIGMAR1, EPG5, LIN7B, CDYL, APBB1IP, CBX6, DVL2, MCM8, H2AJ, SPATS2L,
PDCD10, MYBPH, KAZN, DDX10, GEMIN6, MSRB3, MANBA, RHOJ, GRM8, FEM1B, FGF4, LHX6, ARID5A, CHD1, CDK19, YKT6, ASCC3, RPL36, UBE2S, NR2C2, MED10, RO60, DENND5A, DET1, RIPOR2,
AIF1L, SLC25A45, PRMT7, SPSB4, CHRNG, RBM15, RYR3, GUK1, FAM43A, ERBIN, CALCR, HLA-DRA, NDUFC2, RPL26, TRIM32, COMMD3, LEAP2, GBP3, ADRA2C, DLX2, CHRNA2, SSR1, JMJD6, GALE, SLC38A4,
WWTR1, CYLD, LMAN1, OAF, SUCLG2, MMS19, KRT33A, ZNF614, C1orf216, MLLT1, COL5A1, PAPSS2, ZMAT3, MECP2, IL3, MMP12, SLC25A37, C1QBP, PSMD4, LSR, GNG11, CSE1L, GABRA4, DDT, TRIM16,
ENPP3, KDM3A, PTPRG, MSX2, RPL17, TSPAN8, PPP2R2A, PTMA, S100G, DENND2B, MLYCD, NDE1, DCPS, MXRA7, PDZRN3, PHF1, HOXD1, CNKSR3, STK38L, GLRX2, RHEBL1, FNDC5, PREPL, ARIH2, GOLT1B,
ZKSCAN1, FUT4, NAE1, PUS3, PFAS, UCHL3, SPIN4, NFX1, CENPW, GRP, TERF2, GRPEL2, RTN4IP1, SH3RF1, TLK2, SAMM50, SNX9, PLIN5, INHBC, CETN3, SAC3D1, TNFSF13B, UGT2B28, HACD1, TAF15,
HEYL, AK5, TGIF2, SLC5A5, STX4, TRMT44, MINDY3, UBA6, RELT, TLCD5, MFSD12, PAMR1, NPAS3, RPRD1A, GEMIN8, DDX59, TMEM87B, SGCE, RPP21, DNAAF2, MRPL22, NUDT12, EFL1, MIR206, WDR54,
EGFL6, COQ10A, HMGXB4, EGFLAM, PDE6A, MDP1, H2BC12L, CCDC12, NHLRC3, GNPDA2, C21orf91, FASTKD3, NEURL2, TMEM37, ADARB1, COL11A1, APRT, CRELD2, MANF, BCR, RPS6KA2, H4C16, BAAT, PSIP1, CACNA1A,
ALS2, NPR1, CGREF1, TNFRSF9, MUC1, CRAT, PNPLA2, ITGAE, CPEB1, NACC2, MND1, AMMECR1, P2RX5, RAB5B, APBB1, LHFPL2, OTUD7B, KCNS3, TTLL12, VIL1, PBXIP1, HLA-E, MGAT1, LARP1B, CSTF2,
SH3YL1, HNRNPH3, STEAP3, RNF34, FAM110B, SURF1, SPR, RNF6, GFPT2, ECHDC3, BIRC6, TTC39C, PRICKLE2, RCL1, BABAM2, ROBO4, ADAMTS2, DNAJC7, SSBP2, PSME2, SDCBP2, STMN2, MRPS6, SLC6A13, RPL3,
FRZB, ATP5PD, SCPEP1, SULT1C2, ERCC6L, SERTAD1, KCNQ2, SCP2, ATP5PO, RARRES1, ITIH4, CARTPT, PPBP, STK17B, SC5D, ALDOB, ART4, LY6G6C, ADCY3, ABCB9, FBXL20, DPM1, OS9, TMED3, REST,
MAMDC2, GPR19, TTLL11, CSNK1G3, PDCL3, NGB, MTRR, NCKAP1, GIT2, CCDC136, KISS1R, XPNPEP3, GNG10, STX6, NKTR, MTA1, LEFTY2, GPR27, SNAP29, HEXIM1, OSR2, TRPC2, RAB10, NUP54, EFNA5,
PARP9, FNBP4, UIMC1, BCO2, DSTN, CEP83, USP45, CAPN6, TBCE, DLGAP4, TRNP1, ZW10, CHCHD7, MTPAP, STAMBPL1, MIR10A, HHAT, ZFP62, ACKR1, ATL3, ZBED5, UTP18, WAC, IL18R1, DNAJC1,
TMTC4, SLMAP, GLUD2, DHX57, ZNF503, SLC16A5, ZBTB18, RAB11FIP4, MTMR4, SETDB2, C1QTNF4, PHLDB2, ADI1, SAPCD2, UGT2B7, MAT1A, CHRNA3, AGTR2, SDS, RPS27, HNRNPU, CXCR1, PMEPA1, SLC10A2, MAP2K5,
COL8A1, NF1, E2F7, DTL, MVK, FCGR2A, GZMA, ATP2B2, SOAT1, BAZ1A, ODAM, ZNF26, SMCR8, SOHLH1, LEF1, CHGB, GCNT1, SULT1D1P, TMC5, DYNLL2, BCO1, AGXT2, TMCC1, IMPACT, GABRP,
TRIM25, ITPK1, DCAF11, NSFL1C, RDH10, NDUFB6, PCDH9, EEF1E1, ACIN1, PRODH2, PLIN4, NUAK2, TRIAP1, PLPPR1, ISOC1, ARF3, ANXA11, PLCB3, TNPO1, CARMIL1, GPHN, TEP1, GCA, PLEKHA2, SNU13,
TGFB1I1, CCL19, TNFRSF25, CAMK2N1, TWIST1, MDM4, SPRR1A, ABCC8, PPP2CB, BHLHE41, HSPA4L, PDE5A, ALDH1A2, HADHA, CHST7, LRRC28, HOXB13, GPATCH2, CYFIP1, ELP4, LSAMP, FOXP4, FZD10, KCNN1, FCHO2,
MRPS11, HAGHL, APBA1, EPB41L4A-AS1, APOL3, SMAGP, PABPC1L, KLHL26, MSL1, HOXB5, LGALSL, TCAIM, GPANK1, ALYREF, TSEN15, EDEM3, MRPL53, RAB17, CD1D, FRMD3, TMEM229B, TENT2, TMEM200A, MIR375, OSGEP,
SH3D19, ANAPC10, SMTNL2, NPVF, GRID1, ATP23, RAI2, FGB, TTTY14, LINC00305, FCER1G, RIPK1, NOTCH2, CTF1, EIF3B, GK, NNT, ALOX12, TBL1XR1, GZMB, SLC25A5, RPL23, STK39, CXCR2, ALG2,
NUDC, C8A, INPP4B, TMBIM1, PTRH1, CYP2C18, H2AZ2, BAG4, FZD6, SP100, SETD5, MUM1, SGCB, UPP2, KCNE3, LFNG, GFI1, CORO1C, FASTKD4, GFOD1, SEC23A, SUV39H1, EHD2, METRNL, ASF1A,
DNAJC5, TAOK1, AMPH, RERG, MYH14, SPA17, ELOVL7, SEMA4A, ADSS1, DAPK2, HPN, OTC, CCNC, RPS6KA5, MBNL2, IFNGR2, PABPC1, SLC17A5, SAMD4A, ANP32B, DIAPH3, NIPSNAP1, DIDO1, NPDC1, PEG3,
PFDN5, CA4, CUL1, PABPC4, WIPF1, FRK, SYT12, NEBL, SUOX, GPC1, DKC1, ALDH1L1, DMBT1, PGM1, CAD, ENPEP, CTSV, INTS10, RNASEH2B, KIF16B, LRRK1, GRIN3B, TMEM68, EDA2R, SOWAHA,
SECISBP2L, TFAP2B, MRPL40, ESAM, TSPAN31, MTHFSD, GALNT16, TUBD1, HOXB1, PPP4R4, MYSM1, CHD3, STOML2, HBS1L, SFXN5, DRAP1, RNF44, ATXN7, FGD5, SMN2, RBM18, TMEM144, TIMM17B, CMKLR2, PRRT1,
PRR7, MRPL34, GTF2E2, RHNO1, PRELID3B, TRAPPC6B, DPH2, KCTD20, RAB22A, ZNF165, CFAP263, WWC3, NOL7, SH2D5, ENOPH1, PAPLN, CSTB, ZNF138, LIN28A, BCAS4, SLC6A7, AVL9, BTN2A1, CNPY3, ZNF7,
ZNF362, MRNIP, KIAA0930, RABL2A, LRFN5, C12orf57, EXOC3L2, HRH1, AZIN1, SCT, GRB14, CHAF1B, CCT5, MDH2, KLK1, BMPR2, RPS27L, AGER, SLC17A7, SCHIP1, TNNT1, ANAPC1, PSMD14, RGS8, PRTN3,
KLC1, GRIA4, WDR4, QDPR, TCEA3, PALMD, SAMHD1, MT1B, TLCD1, KIF14, NPC1L1, FARS2, FGF5, NUMA1, INTS6, ETV6, RASSF2, GNAZ, COQ3, CPB2, WSB2, RFTN1, PLEKHB1, SLC16A2, SUV39H2,
DEDD, PANX1, SUB1, ARID2, PTPRN2, PHLDB1, MKLN1, TSPAN4, HTR1B, FGF7, MVD, HPGD, ESD, DPYSL2, CELF2, ALK, RYR1, MTSS1, PGRMC1, METAP2, SNRPD3, CRCP, BLTP3B, ANKMY2, HSCB,
DCAF6, RABIF, MIR34B, NUP160, LYSMD3, MIR93, TBC1D2B, SLC7A3, DAZAP1, TTF1, RIOK1, LYPD6, MRRF, NAALAD2, TCFL5, GTPBP3, GLRA3, COA7, MARCHF6, PTGR3, ECEL1, HGS, RTN2, PIGF, HTR5BP,
CBLN1, NARS2, ORC2, C2CD5, FDX2, SDR16C5, MRC2, HS2ST1, IK, ADPRS, MAN1C1, TMOD2, CRYBG3, NUDT6, SRSF11, SEL1L, CBX4, FAM20C, PCYT2, BRD8, PIP4K2A, PDGFRL, CSF3R, PDE10A, MMP15,
TENM3, CDK16, SLC44A1, RAB23, STK4, RPLP1, RBPJ, GCDH, GJA5, DNAJC2, MLLT3, PDE1A, PIK3CB, TOX3, AP1G1, TSEN2, RIPK4, PANK1, USP3, SIRPA, CDH13, BDH1, LCP1, KMT2A, FOXQ1,
HDC, TYR, PDK2, SLC39A4, CCT2, GAS1, PSME1, C9, WNT2, PIDD1, PTPN22, UBTF, SPRED1, SYNPO, WNT7A, MRAP, SCLY, GABPB1, CTNND2, CELSR2, UQCRB, AHSA1, INPP5A, NPTX1, TACC2,
TRA2B, ROBO2, PLXNB2, PGAP2, TNFSF13, SCG2, BNIP2, RB1CC1, NDUFB11, RMI2, USP16, LYL1, ALMS1, ADAM2, MKRN1, ACSF2, ESRP1, KLHL27, SMYD5, RAB39B, TMEM54, DHRS7B, PRPF6, SLF1, PLXND1,
PEX11B, THEM4, PTPN9, LOXL4, SNX13, ASMTL, AFTPH, ADH6, PPP1R7, CNOT6L, AFF1, HMGN5, NUDT16L1, CPSF2, KCNIP4, SH3RF3, GMFG, SENP5, SENP2, RPL23A, MTERF3, GPR137C, HCCS, LUC7L2, UST,
FBXL7, MRPL41, MEGF6, GOLGA5, PIGK, PIGM, AKAP17A, IFI27L1, WSCD1, CLEC3B, POLR2L, PPP1R16B, ABHD15, PIM2, DPP6, FKBPL, GABRB2, RIOX1, ZNF232, POMZP3, TAC3, MIR302B, ZNF202, ZNF507, ZNF114,
RBM12B, ECPAS, SAA3P, ZNF557, TRIM10, BCAR1, LSM14B, LINC00261, UTP23, CYP2S1, LAMA5, KNOP1, USP9X, PLD3, SRSF10, RAD54B, MSRA, KLF7, UBE3A, PSMD6, TBK1, ROR1, CALML4, TRIM28, SF1,
FGF18, JAM2, CRYAA, MYO10, RNF4, SEC24D, WFS1, DMGDH, RPL41, RBM12, RNF13, BCKDHB, HAT1, HAO1, SLC22A8, CIDEC, DNAJB6, SKA1, PCM1, P2RX2, MRPS18B, AQP8, AMIGO2, RAP1GAP, CYP2R1,
EFEMP2, CHRNB1, TAX1BP1, KCNJ5, IFI44L, KCNB1, CISD1, AGL, CCR8, DAD1, FRMD4B, RPS5, CDV3, BCL11A, WNT6, GTF2H3, SYNGR2, CHCHD2, SNRNP200, MIR15A, INF2, HSD17B8, MRPS16, SRP54, IL20RB,
IGFALS, PTTG1IP, AMMECR1L, BFAR, LEO1, SHOX2, BRD1, TM2D1, CCL22, VAPA, KANK2, TICAM2, AGPAT1, SMG1, DEF6, POLR1C, PROM2, DHX36, ATG4B, NUDCD1, PKN1, HAUS7, MED16, CPT1C, DEGS2,
RTN3, PRMT6, TRIM33, SLC5A1, CCNB1IP1, TUT7, RELL1, RTKN2, SLC22A15, PKNOX2, PLCXD1, KCNG1, ST3GAL3, ARMC10, STAC2, BUD31, GPRASP3, MELTF, NSMCE4A, GPR39, TGDS, PTGER4, FGFR2, ADRB3, LGALS3BP,
RBM3, NCOR2, LPCAT1, PIMREG, BEX3, CSRNP1, RPS24, MAN2A1, PSMA3, ANK1, PLPP2, SFTPD, AKT3, MPST, PTPRN, RAB32, GIPC2, ADRA2A, CYP8B1, GJB2, MAGED4B, ORM2, ASF1B, MUCL1, ZNF544,
MIR186, FAM222B, ZNF532, ZNF644, SUCO, NT5M, INTS13, DMC1, HLA-A, CLUL1, CTSF, CRHBP, DMRTA2, IL3RA, ASTL, PCDH19, ATP6V1E2, SLC52A2, URI1, MIR34C, UBE2D1, KIAA0513, B4GALT2, TRPM2, ZNF292,
PPP6R2, STYXL1, TMC4, RAC3, CLCN4, MPI, POLR3GL, COX18, HERPUD2, BORCS5, SELENOI, SSTR4, RSPO3, KLRK1, DOP1A, FMNL2, MIRLET7D, GIN1, HAPLN2, C1QL1, EDRF1, NDUFB10, CEP85L, ADPGK, FBXO11,
IFT70B, CHPF, UBAC1, RWDD2B, CNPY2, MATN3, MRPS25, NIPSNAP2, KCNC1, SEC22A, RUFY2, MAPK15, MED30, UBIAD1, GALNT18, ZNF397, NLRP12, RIOK2, CCDC82, RRP15, SLC44A2, PARP12, MICALL1, KHNYN, MOCS2,
CDH6, RBM19, ACOT8, PACSIN3, GDF3, VPS33B, TMLHE, CLDN14, NTM, CPN1, IP6K2, PRPH, PXMP2, HS3ST1, ALDH1L2, CPOX, NRGN, PGM2L1, CACNA1H, ADAMTS9, AASS, LAMA4, AOC1, CLDN3, PIK3CD,
LAMB2, EPHA1, MRPL12, PPP1R14A, DEK, NOP58, LGR4, SIRT3, CAPNS1, PRICKLE1, MCF2L, IRF8, CDC42BPA, FRMD4A, SLC2A9, CACNA1B, SPATA18, TRIM6, CDIPT, KIFC2, YTHDF2, SNHG12, ARFGEF1, TRIM26, TWF2,
PUM1, VPS36, GTF2A2, CHRDL1, RDH16, PRPF18, RBFOX2, GLIS2, SIRT5, TUBB1, BLZF1, RCBTB1, ZCCHC8, EIF2B1, CALCB, MRPL2, PRSS16, CNOT7, APOLD1, MRPL30, KAT6A, ITCH, ACSS3, RPAIN, PPP1R14C,
MAT2B, SOWAHC, CDC5L, UBR7, PUS7, IFT57, MAP3K2, YME1L1, IKZF2, RRP12, ADAT2, HAUS4, SMARCAL1, SCCPDH, SLC4A11, DYM, PAK1IP1, KCNT1, VCPIP1, LTV1, AIMP2, PELI2, PAM, CYP27B1, SLC6A9,
HNF1A, BRIP1, RAB27B, YBX3, PLAC8, ITGB8, MKNK1, AUH, NUP153, F12, POLD4, PNN, RUNX1T1, CPD, STARD4, KIF18A, RALA, CASK, GNB2, CTPS1, YY1, HMGN2, CTNNAL1, GPLD1, SEMA5A,
CAMP, IKBKE, PLEC, MYBL1, TARS1, CLTB, RAB4A, PTPRE, STIL, ST3GAL6, FRY, BZW1, RARG, BDKRB1, CDH12, ZNF200, TEX264, ZMYM1, GRID2, DIPK1C, GPN3, MIR376C, JSRP1, SDE2, TRAPPC13,
PODXL2, STK32A, ERAP2, FAM89B, HAUS2, SLC25A43, ZNF462, C6orf62, PCLO, ZDHHC12, FOXD2, UQCC2, RBM42, SRGAP3, DNAJC30, CWC22, BRIX1, TUBGCP4, SMIM11, SFR1, CNFN, DCUN1D5, DIS3L, C3orf52, CELF5,
ARHGEF40, ZNF267, ASB2, PI4KA, CRYZL1, ADAP2, MARS2, CHST11, WBP1, TCIRG1, POLR3B, DHX15, TP53BP2, SPIRE1, H3-3A, TRIP6, TM9SF2, ACVR2A, TSPAN33, AP1S3, REEP1, KCTD1, SLC49A4, DBNDD2, WNK4,
G6PC3, ANKRD44, REM2, MRPL20, ACOT12, DDX20, MCOLN1, PRSS35, FMN2, ARHGEF17, ARHGEF18, MYEF2, SNTB1, EFNA4, CLSTN2, MNT, LIPH, ATP6V1H, STK40, PLEKHO2, RBBP9, COX6B2, ERI2, PTP4A2, HEMK1,
L2HGDH, DNMBP, MRPL33, TMEM116, LDB2, MCHR1, SNHG32, ATP1A3, NECTIN3, RANGAP1, COX6C, HPD, RABGGTB, FOXP2, NEK6, DBT, FGF8, LATS2, DNASE1L3, MPEG1, PIGR, CLTC, THBS4, FGFR4, ADH1A,
HSD17B1, OIP5, UFD1, ITSN1, B4GALT1, RHBG, F13A1, FOXP3, DNAJA4, ETNK1, TRPV2, IMPA1, HLF, TLR1, CSHL1, SKA3, CAMTA1, HDAC8, CLIC6, CCDC6, MRM3, TTPAL, DNAJA3, ATP8B2, COX11,
STK3, UBE2M, PLXNB1, CDC45, TRAFD1, ATPAF1, FRMD8, GAK, ANKRD22, CFL2, CETN2, SLC25A16, PPIL4, HIF1AN, MFSD1, SKIC8, ANO6, SUMO3, PNLIPRP1, ST6GALNAC5, B9D1, APBA3, EXOC3, GOLIM4, PLIN3,
PRR16, PPM1H, GPSM1, EMG1, CAPN7, APOA2, UCP3, CD28, KCNA5, AEN, UBA52, ANTXR2, ACADSB, GNA12, CCNH, ARRDC2, SLC15A2, P4HA2, SLC26A2, CDC7, SUMO1, SFTPA1, PYGO2, DBR1, CCNQ,
COL21A1, MRPL43, ADIRF, PARD3B, WDR86, B3GNT3, NAA16, GPIHBP1, PRR18, MINDY1, MCUR1, GRAMD1A, CEP120, NDNF, ASTN1, LRRC40, POLDIP3, ABHD17B, NR2E1, CACNA2D4, RTN4RL2, ARL6IP6, MAST1, CORO2B, C1orf21,
FBXO4, IQCK, TMEM243, USP20, MIGA1, ZNF79, WBP4, MAGOH, TMEFF1, CLEC4E, HNRNPM, SLC6A11, ECE1, ZP3, SLTM, ABCA12, TICAM1, PPP1R12A, SLC38A10, GNB4, CD109, GABARAP, CCDC34, CEPT1, PPTC7,
MIR146A, SCN2B, CLNS1A, PRRG4, CREBZF, HIVEP3, RAB3GAP2, PPP3CC, GAS2L1, OSR1, RAPGEF6, ATP10D, COPS4, SLC22A23, DNAJC15, SLC6A15, DLL3, KLHL5, MORC3, SMYD2, PPCS, PNMT, CSPP1, ATP6V0D1, DDX50,
FOXG1, MYRIP, RBP2, SDAD1, FTSJ1, CDC73, QTMAN, SHISA5, PNRC2, CORO1B, CCT4, LMO2, MARCHF7, LYST, BPGM, EIF2B3, SAT2, CNMD, PRR11, NLN, PPM1K, SYT11, RAB3C, HUS1, PDE4C,
PSMB7, PDGFC, CD52, ECM1, MAPK12, PTBP1, RDH11, PTGFR, ARHGAP11A, RIDA, NPPC, SMARCA2, SACS, RECQL4, RRS1, HMCES, MAGEA12, TMEM31, BTNL8, LINC00526, SLC71A2, KIAA0232, GGTLC1, NID2, CDH17,
C8B, PRKD3, GULP1, IL10RB, HES6, COX7C, CCR3, SYT4, UBA1, KLK2, ZNRF1, C4BPB, HOXB6, CAP1, PCDH1, NDUFA6, EGFL7, SEPTIN7, ARHGAP10, PHTF1, BCAM, SUGCT, TTC23, GJB6, CDC42EP5,
RIN3, PPA1, TMEM33, EPHA3, PHF6, MRPS12, SERINC5, DYNC1LI2, NANS, FBXO31, NFS1, CHAC2, MYL12A, MIS18A, SAR1B, THEM6, CLPTM1L, IGF2BP2, DYRK3, EMCN, CENPL, SH3GL3, PBX3, CDK12, PNKP,
SPRR1B, EBNA1BP2, AP3D1, SLC46A3, MAPRE3, SRR, BCAP29, CENPS, WDR36, BBS2, SPAG4, SH3BP2, L3MBTL3, HNRNPL, MRI1, CLXN, ALOX15B, FTMT, HOXB8, RNF32, TBX18, TNKS, RNF150, VBP1, ANKRD13A,
LRIF1, RRP1, LINC00312, TMEM267, MUS81, TTYH1, KANK3, FAM117B, SGSH, INPP5K, TMEM80, ZFC3H1, DBP, CCNYL1, TTC4, CR2, MACIR, MRPL52, VPS11, EXO5, CYB5R3, CRTC3, IL36A, TMEM231, POGLUT1,
FOXI2, CCR1, PNPLA4, DPY19L3, LINGO2, VMP1, TRIM9, FANCA, DROSHA, MAPK6, HCK, KRT12, GLRA1, SLC5A6, KLF15, ZZZ3, SEMA3D, SLC61A1, PPP2R2B, RPN2, ZPR1, ARID1A, REN, AGTR1, STS,
DSE, HSPB2, GRM3, NAPA, PGLS, ASXL1, EHMT1, PLCD3, SDCCAG8, SLC17A8, TRAK1, SSB, PDAP1, NEDD8, TCEA2, CHFR, CLIC3, ASAP1, PAG1, TRRAP, TAF1, SLC24A3, POPDC3, ELL3, TENM2,
ARHGEF28, CHD1L, CHD4, AGFG1, SLC43A3, COQ7, MFAP3L, SHB, MTHFS, MCOLN2, SENP1, VAMP5, VRK1, DCUN1D4, CCDC68, PDZD2, TTC39B, ELMO1, AIG1, PLEK, TUBE1, RHOBTB2, SH3PXD2A, MIB1, CLSTN1,
TLCD4, SRP9, HSBP1, ABCB10, TBC1D1, MUSTN1, FMO4, LIN7A, CLIC1, APOA5, COTL1, BMF, PRKCH, SEC61A1, IFIH1, FUT8, ETFA, ESRRG, NR0B1, HIVEP1, RPS3, MUC5AC, HLA-DMB, TSPAN12, RAPGEF3,
INSM1, MRPL13, KDSR, HCLS1, TRIM54, HNRNPD, OAZ1, PSMD2, BRD3, EFHC1, CLK3, IPO7, JMY, SLC25A22, NUMB, NXN, AXIN1, EYA4, PRKX, MASTL, SPHK2, GDE1, GNG12, CPSF6, MAD1L1,
TTLL7, ASB13, UNC13B, RCBTB2, PPP1R9A, AKAP10, ZC3H11A, SOX5, TANC1, SLC25A11, RAB15, PAK6, MEOX1, RPS6KC1, TRMT1, TRIP12, GYG1, DDX3Y, ANKRA2, SRP72, KIF5C, SPCS2, BCL11B, GOLGA2, OTP,
GLRB, GDAP2, ENTPD8, S100Z, GNA15, AAGAB, CIP2A, DND1, AFG2A, RMDN1, OCIAD1, SLAIN1, SIGIRR, OTUB1, LAIR2, COPS9, SNHG7, RNLS, AMIGO1, MAN2A2, ALPK3, TASP1, DACT3, SIPA1L3, CBLIF,
WDFY3, SNRNP48, DDX51, AAMP, TBC1D22A, DIMT1, FBXW9, TMEM79, RPUSD3, FOXI1, EDEM2, OCEL1, N4BP3, MIR141, DNAJC4, GZF1, CTU2, EID2, PACSIN1, MIR25, TPSAB1, NLGN1, DHDDS, NMD3, DUS4L,
DGKI, FAM216A, CA8, NAGPA, FAXDC2, PRKCG, GREM1, NLRP3, CYGB, NET1, MPG, HBA1, RDX, CADM1, MAP1A, CPLX2, TRAK2, SNCB, SSR2, LARGE1, FNIP1, LIMS1, ASCL2, TFCP2L1, HJV,
ARPP21, COXFA4, AP2M1, AMHR2, CCR9, POLD3, PHACTR2, NPC1, CALU, RFFL, YWHAH, KLF3, RSL1D1, PGM2, POLG, COPB2, NELFE, IFI27, CDK14, TTPA, PER3, ADH1B, SH3BGRL3, OSBPL3, SCARB2,
USF2, NUAK1, NPHP4, SEMA3A, LRR1, PHTF2, MASP1, YPEL2, ZNF823, ZNF10, CDRT4, CYP4A11, LILRA2, ZNF225, SLC36A4, ARMH3, C10orf88, NLRP7, CALHM5, NXPH2, LYRM4, SLFN12, GTF2A1L, TCEAL2, C19orf33,
ISOC2, SMPD1, HLA-B, HSD17B6, LPO, ELAVL1, TNR, TMEM185B, MRPS15, ERICH1, BIN3, JAGN1, TGS1, NPTXR, MRPS17, ABCB5, TRAPPC3, COPS8, MTIF2, CHID1, TMEM69, GOLM2, ZNRF2, ASAP2, FEZF2,
TMEM186, PARN, PAQR4, USP38, SREK1IP1, KCNK15, ICAM4, ARHGEF25, HIC2, FTSJ3, TSFM, ADAT1, RDH14, SLC5A12, MIR30D, CPNE7, GLYCTK, CEP135, TOX4, UTF1, CNNM4, LRRN4, TM2D3, SMNDC1, CLASP1,
IKZF5, TM4SF5, BUD23, DHDH, ZDHHC16, GAREM1, NCLN, FGFBP3, GPR87, METTL8, MIOS, BACE2, MTARC2, FKBP10, KCNA1, SPART, H1-5, PXMP4, STT3A, GNG2, KCNJ16, MMP19, IKZF1, ASGR2, HIPK1,
CCDC85B, SLC30A7, SLC16A4, SYCP3, DYRK1A, SARAF, ATP9A, PPP2R5A, NKX2-5, CYB561, TLR5, MIR122, ST6GALNAC2, GNMT, HNMT, MMP8, SGMS1, HRK, DAP, PPP2R1A, IDE, CACNB3, ITGAX, ADSS2, ACTN2,
SMARCC1, SOSTDC1, WWP1, TNKS2, PLPBP, ARL3, SGPL1, ABL2, H19, CLIC5, ATOSA, PKD1, RPRM, KANK1, PARG, STAG1, RCN3, CDR2, CPLX1, MCC, PNKD, ARSB, MIDN, CCT8, TAOK3,
AFAP1, CCL1, PKMYT1, HYAL1, MADD, DNMT3L, NKX2-1, PEX2, ARL5A, SLC25A15, WASL, SMARCA4, DEPTOR, PGC, APOBEC1, BST1, SCAMP5, GTF2B, SNX16, HEBP1, SCGB1D2, SEMA5B, AHCYL2, MIR638, TMEM168,
CALCOCO2, DCTN3, UBE2J2, VTI1A, ANKRD13C-DT, ANKRD6, RFX7, DNAJB14, FITM1, GALNT4, NLRP1, MIR20A, GPD1L, CTDP1, H2BC6, RBM7, IMP4, EXOG, USP21, MED24, GOT1L1, MYT1L, ZNF91, FPGT, SLC22A25,
SYNPR, USP42, PCNX1, BOC, ZNF655, TRAPPC9, CAMTA2, TBC1D10A, TIGD2, SALL4, CNKSR1, CAMKMT, DRC8, GOLPH3L, TARS2, RASL12, REEP2, SLC7A6OS, TMEM87A, PIEZO2, BOLA3, XTBD1, VPS50, THSD4, PCGF1,
ASPSCR1, MYL6B, SPNS2, HEXIM2, NUDT3, ZBTB46, RWDD4, VEZT, ASPHD2, GAST, DESI1, CYP4V2, CTNNBL1, RSL24D1, WIPF3, PM20D2, SIM1, PSMA5

Gene set: Neurotoxicity Syndromes
Link: http://ctdbase.org/detail.go?type=disease&acc=MESH:D020258
